microRNA set: LY6G5B
Species: Homo sapiens
Database: miEAA, miRTarBase mature

microRNAs (73):
hsa-miR-106a-5p hsa-miR-106b-5p hsa-miR-1228-3p hsa-miR-1234-3p hsa-miR-1273h-5p hsa-miR-150-5p hsa-miR-17-5p hsa-miR-1827 hsa-miR-186-3p hsa-miR-20a-5p hsa-miR-20b-5p hsa-miR-2114-5p hsa-miR-24-3p hsa-miR-302a-3p hsa-miR-302b-3p hsa-miR-302c-3p hsa-miR-302d-3p hsa-miR-302e hsa-miR-30b-3p hsa-miR-30c-1-3p hsa-miR-30c-2-3p hsa-miR-3122 hsa-miR-320b hsa-miR-342-3p hsa-miR-3689a-3p
hsa-miR-3689b-3p hsa-miR-3689c hsa-miR-372-3p hsa-miR-373-3p hsa-miR-3913-5p hsa-miR-3929 hsa-miR-4284 hsa-miR-4478 hsa-miR-450a-1-3p hsa-miR-4649-3p hsa-miR-4722-5p hsa-miR-4731-5p hsa-miR-4768-3p hsa-miR-485-5p hsa-miR-5089-5p hsa-miR-512-3p hsa-miR-519d-3p hsa-miR-520a-3p hsa-miR-520b-3p hsa-miR-520c-3p hsa-miR-520d-3p hsa-miR-520e-3p hsa-miR-520g-3p hsa-miR-520h hsa-miR-526b-3p
hsa-miR-5588-3p hsa-miR-5589-5p hsa-miR-5690 hsa-miR-619-5p hsa-miR-6506-5p hsa-miR-6513-5p hsa-miR-665 hsa-miR-6746-5p hsa-miR-6771-5p hsa-miR-6778-3p hsa-miR-6779-5p hsa-miR-6780a-5p hsa-miR-6788-5p hsa-miR-6808-5p hsa-miR-6884-5p hsa-miR-6893-5p hsa-miR-7107-5p hsa-miR-7160-5p hsa-miR-7977 hsa-miR-887-5p hsa-miR-92a-3p hsa-miR-93-5p hsa-miR-940
